# grinder relaxation defective

Organism: Caenorhabditis elegans
Source: WormBase phenotype annotations

Failure of the grinder to come to a full relaxed position between pumps compared to control.

Genes whose perturbation gives this phenotype (2):
- eat-14: (allele) WBPaper00001709
- gpb-2 (Guanine nucleotide-binding protein subunit beta-2): (allele) WBPaper00027200

Identifier: WBPhenotype:0000337
Parent terms: is a grinder relaxation variant
